Organism: Xenopus laevis
Source: Gene Ontology annotations
Aspect: molecular function
Evidence codes: IEA electronic annotation

Genes annotated directly (2):
- hmgcl.S: enables, IEA
- hmgcll1.L: enables, IEA

GO term: hydroxymethylglutaryl-CoA lyase activity
Catalysis of the reaction: (S)-3-hydroxy-3-methylglutaryl-CoA = acetoacetate + acetyl-CoA.
Identifier: GO:0004419
Parent terms: is a oxo-acid-lyase activity
